Cell type: Cancer cell, Kidney, Kidney cancer
Species: Homo sapiens
Database: CellMarker 2.0
Cell Ontology: CL:0001064
Papers: The ZAR1 protein in cancer; from epigenetic silencing to functional characterisation and epigenetic therapy of tumour suppressors. Biochimica et biophysica acta. Reviews on cancer 2020 (PMID 32828887)
Tissue: Kidney
Condition: Kidney cancer

Marker genes (1):
- ZAR1 (zygote arrest 1): experiment (PMID 32828887)
